Set: MYOG_myocyte_mm9_2 (part 3 of 3)
Species: Mus musculus (genes given as human orthologs)
Database: Harmonizome dataset ENCODE Transcription Factor Binding Site Profiles
Set type: transcription factor binding site profile
Association: gene-transcription factor binding site profile associations by binding of transcription factor near transcription start site of gene in cell line
Measurement: transcription factor DNA-binding by ChIP-seq

Genes, continued:
QKI, QNG1, QPCT, QPCTL, QRFP, QRICH1, QSOX2, QTRT1, R3HDM1, RAB10, RAB11A, RAB11FIP1, RAB11FIP2, RAB11FIP5, RAB12, RAB18, RAB1A, RAB22A, RAB23, RAB26, RAB28, RAB2A, RAB2B, RAB31, RAB32,
RAB33B, RAB34, RAB39A, RAB3A, RAB3C, RAB3D, RAB3IP, RAB40C, RAB43, RAB44, RAB5B, RAB5IF, RAB6A, RAB8A, RAB9B, RABEP1, RABEP2, RABGGTA, RABGGTB, RABIF, RAC1, RAC2, RACGAP1, RAD1, RAD23A,
RAD23B, RAD51AP1, RAD54B, RAD9A, RAD9B, RADIL, RAE1, RAF1, RAI1, RALA, RALB, RALBP1, RALGAPB, RALGPS1, RALGPS2, RALY, RALYL, RAMAC, RAMP1, RAMP2, RAN, RANBP1, RANBP2, RANBP3L, RANBP9,
RANGAP1, RAP1A, RAP1B, RAP1GAP, RAP1GAP2, RAP1GDS1, RAP2A, RAP2B, RAPGEF1, RAPGEF3, RAPGEFL1, RAPH1, RAPSN, RARS2, RASA1, RASA3, RASA4, RASAL2, RASEF, RASGEF1A, RASGEF1B, RASGEF1C, RASGRF2, RASGRP2, RASIP1,
RASL10A, RASSF1, RASSF10, RASSF2, RASSF3, RASSF4, RASSF5, RASSF7, RB1, RB1CC1, RBAK, RBBP7, RBFOX2, RBKS, RBL1, RBL2, RBM15, RBM15B, RBM17, RBM18, RBM20, RBM24, RBM25, RBM3, RBM33,
RBM38, RBM39, RBM45, RBM4B, RBM7, RBMS1, RBMXL1, RBPMS2, RBSN, RC3H1, RCAN1, RCAN3, RCBTB1, RCBTB2, RCC2, RCCD1, RCE1, RCL1, RCN1, RCN2, RCOR1, RCOR2, RCOR3, RDH10, RDH14,
RDH5, RDX, RECQL4, REEP2, REEP5, REL, RELA, RELB, RELL1, RELL2, REM1, REPIN1, REPS1, RER1, RERE, RERG, RESF1, RETREG1, RETREG2, REV1, REV3L, REX1BD, REXO4, RFC4, RFC5,
RFESD, RFLNB, RFX1, RFX3, RFX4, RFX7, RFXAP, RGCC, RGMA, RGMB, RGS10, RGS11, RGS14, RGS19, RGS2, RGS22, RGS7, RGS9BP, RHBDD1, RHBDD3, RHBDL1, RHEB, RHOA, RHOB, RHOBTB1,
RHOBTB3, RHOD, RHOF, RHOJ, RHOT2, RHOU, RIBC2, RIC1, RIC3, RIC8A, RICTOR, RIF1, RILPL1, RILPL2, RIMBP3, RIMOC1, RIMS2, RIN1, RIN3, RING1, RIOK1, RIOK2, RIOX1, RIOX2, RIPK1,
RIPK2, RIPOR1, RIPOR2, RITA1, RMC1, RMDN1, RMDN3, RMI1, RMI2, RMND1, RMND5A, RMND5B, RMP64, RMRP, RNASEH1, RND1, RND2, RND3, RNF103, RNF11, RNF111, RNF113A, RNF115, RNF121, RNF123,
RNF126, RNF130, RNF138, RNF139, RNF14, RNF145, RNF146, RNF149, RNF150, RNF152, RNF166, RNF167, RNF17, RNF170, RNF182, RNF185, RNF19A, RNF19B, RNF208, RNF214, RNF215, RNF216, RNF217, RNF24, RNF25,
RNF38, RNF39, RNF44, RNF6, RNF7, RNF8, RNFT2, RNPEP, RNPEPL1, RNPS1, RNU11, RO60, ROBO2, ROCK1, ROCK2, ROGDI, ROM1, ROMO1, ROPN1L, RORC, RP9, RPA1, RPA2, RPE, RPF2,
RPIA, RPL10A, RPL12, RPL13A, RPL14, RPL17, RPL18, RPL18A, RPL19, RPL21, RPL22, RPL22L1, RPL27A, RPL29, RPL3, RPL34, RPL35, RPL36, RPL36AL, RPL37, RPL5, RPL7, RPL9, RPLP2, RPP25,
RPP25L, RPP38, RPRD1A, RPRD2, RPRML, RPS10, RPS14, RPS19, RPS19BP1, RPS20, RPS21, RPS3A, RPS6KA1, RPS6KA2, RPS6KA3, RPS6KA4, RPS6KB1, RPS6KC1, RPS8, RPSA, RPUSD2, RPUSD4, RRAD, RRAGA, RRAGC,
RRAGD, RRAS2, RRBP1, RREB1, RRM2, RRN3, RRP1, RRP15, RRP1B, RRP7A, RRP8, RRS1, RSAD1, RSAD2, RSBN1, RSBN1L, RSF1, RSPO1, RSPO2, RSRC1, RTCA, RTCB, RTKN2, RTL5, RTL6,
RTN1, RTN3, RTN4, RTN4R, RTN4RL1, RTN4RL2, RUBCN, RUFY1, RUFY2, RUNDC1, RUNDC3A, RUNX1T1, RUNX2, RUSC1, RUSC2, RUVBL2, RWDD1, RXYLT1, RYK, RYR1, RYR3, S100A4, S100A6, S1PR1, S1PR2,
S1PR4, SAA2, SAC3D1, SACK1F, SACK1H, SACM1L, SACS, SAFB, SAFB2, SALL3, SAMD1, SAMD10, SAMD4A, SAMD8, SAMTOR, SAP130, SAP25, SAP30, SAPCD1, SAPCD2, SAR1A, SAR1B, SARM1, SART1, SART3,
SATB2, SAV1, SAXO6, SAYSD1, SBK2, SBNO2, SC5D, SCAF11, SCAF8, SCAMP1, SCAMP2, SCAMP5, SCAND1, SCAP, SCAPER, SCARB1, SCARB2, SCARF1, SCARNA13, SCCPDH, SCG5, SCGB1C1, SCLY, SCMH1, SCN4A,
SCN5A, SCNN1B, SCNN1G, SCO1, SCO2, SCRIB, SCRN1, SCRT1, SCUBE2, SCX, SCYL3, SDC1, SDC3, SDC4, SDCBP, SDCCAG8, SDE2, SDF2L1, SDF4, SDHAF1, SDHAF2, SDHD, SEC11C, SEC13, SEC14L2,
SEC16B, SEC22B, SEC22C, SEC23A, SEC23B, SEC24A, SEC24D, SEC31A, SEC31B, SEC61A1, SEC61A2, SEC61B, SEC62, SEC63, SECISBP2, SECISBP2L, SEH1L, SEL1L, SELENOF, SELENOM, SELENOO, SELENOS, SELENOT, SELENOW, SEMA3C,
SEMA3D, SEMA3F, SEMA4B, SEMA4C, SEMA4D, SEMA6A, SEMA6B, SEMA6D, SEMA7A, SENP3, SENP5, SENP6, SENP7, SENP8, SEPTIN10, SEPTIN11, SEPTIN2, SEPTIN3, SEPTIN5, SEPTIN7, SERAC1, SERF1A, SERF2, SERINC1, SERINC2,
SERINC3, SERINC4, SERPINA6, SERPINB6, SERPINB9, SERPINE2, SERTAD1, SERTAD2, SERTAD3, SERTAD4, SERTM1, SESN3, SETBP1, SETD1A, SETD2, SETD4, SETD5, SETD7, SETX, SEZ6L2, SF1, SF3A1, SF3A2, SFMBT1, SFR1,
SFRP2, SFRP4, SFRP5, SFSWAP, SFT2D2, SFT2D3, SFXN1, SGCB, SGCE, SGF29, SGIP1, SGMS1, SGPL1, SGPP1, SGPP2, SGSM2, SGSM3, SGTB, SH2B2, SH2B3, SH2D3C, SH2D4A, SH2D4B, SH2D5, SH3BGR,
SH3BGRL2, SH3BGRL3, SH3BP1, SH3BP5, SH3GL1, SH3GL2, SH3GL3, SH3GLB1, SH3GLB2, SH3PXD2A, SH3PXD2B, SH3RF1, SH3RF3, SHANK1, SHANK3, SHARPIN, SHB, SHC2, SHC3, SHCBP1L, SHD, SHISA2, SHISA4, SHISA8, SHOC2,
SHOX2, SHPRH, SHROOM1, SIAH2, SIDT1, SIDT2, SIGLEC15, SIK1, SIK2, SIK3, SIKE1, SIL1, SIM2, SIMC1, SIN3A, SINHCAF, SIPA1L1, SIRAL1, SIRAL2, SIRT1, SIRT2, SIX1, SIX2, SIX4, SIX5,
SKA3, SKI, SKIC8, SKIDA1, SKIL, SKOR1, SKP2, SLAIN2, SLBP, SLC10A4, SLC10A7, SLC11A2, SLC12A2, SLC12A6, SLC12A7, SLC12A8, SLC13A2, SLC15A4, SLC16A1, SLC16A10, SLC16A12, SLC16A9, SLC17A7, SLC18A1, SLC19A1,
SLC1A5, SLC1A7, SLC20A2, SLC22A15, SLC22A17, SLC22A23, SLC22A5, SLC23A1, SLC23A2, SLC25A1, SLC25A11, SLC25A15, SLC25A16, SLC25A18, SLC25A22, SLC25A23, SLC25A24, SLC25A25, SLC25A28, SLC25A3, SLC25A32, SLC25A33, SLC25A35, SLC25A36, SLC25A37,
SLC25A39, SLC25A4, SLC25A40, SLC26A4, SLC26A6, SLC27A1, SLC27A2, SLC27A3, SLC27A4, SLC29A1, SLC29A2, SLC2A1, SLC2A12, SLC2A13, SLC2A4, SLC30A1, SLC30A3, SLC30A5, SLC30A9, SLC31A2, SLC32A1, SLC35A1, SLC35A3, SLC35A5, SLC35B1,
SLC35B2, SLC35B4, SLC35D1, SLC35D3, SLC35E1, SLC35E2A, SLC35E4, SLC35F5, SLC35G1, SLC35G2, SLC37A1, SLC37A2, SLC37A3, SLC37A4, SLC38A1, SLC38A2, SLC38A9, SLC39A10, SLC39A13, SLC39A14, SLC39A8, SLC41A2, SLC44A1, SLC44A4, SLC45A3,
SLC46A1, SLC48A1, SLC49A4, SLC4A2, SLC4A7, SLC52A2, SLC5A11, SLC5A3, SLC5A5, SLC60A1, SLC66A1, SLC66A3, SLC6A17, SLC6A2, SLC6A6, SLC6A9, SLC71A1, SLC75A1, SLC7A1, SLC7A10, SLC7A2, SLC7A4, SLC7A5, SLC7A6, SLC9A1,
SLC9A2, SLC9A7, SLC9A8, SLC9A9, SLC9D1, SLCO5A1, SLF2, SLIT2, SLIT3, SLK, SLMAP, SLTM, SLX9, SMAD1, SMAD3, SMAD4, SMAD5, SMAD6, SMAD7, SMAD9, SMAGP, SMAP1, SMAP2, SMARCA2, SMARCA4,
SMARCA5, SMARCB1, SMARCC1, SMARCD1, SMARCD2, SMARCD3, SMC1B, SMC3, SMC4, SMC6, SMG1, SMG6, SMIM1, SMIM10L2A, SMIM11, SMIM12, SMIM13, SMIM14, SMIM15, SMIM19, SMIM20, SMIM7, SMN1, SMO, SMOC1,
SMOC2, SMPD2, SMPD4, SMPD5, SMTNL2, SMU1, SMYD4, SNAI1, SNAI2, SNAI3, SNAP25, SNAP29, SNAP47, SNAP91, SNAPC1, SNAPC4, SNAPIN, SNHG10, SNHG11, SNHG5, SNHG6, SNN, SNORA3A, SNORA52, SNORA65,
SNORA68, SNORD110, SNORD32A, SNORD37, SNORD38A, SNORD43, SNORD45C, SNORD49A, SNORD49B, SNORD55, SNORD58B, SNORD65, SNORD72, SNORD73B, SNORD83B, SNORD87, SNRNP25, SNRNP40, SNRPA, SNRPA1, SNRPC, SNRPD1, SNRPD2, SNTB1, SNTB2,
SNTG1, SNU13, SNX10, SNX11, SNX12, SNX13, SNX14, SNX15, SNX16, SNX17, SNX18, SNX2, SNX21, SNX24, SNX27, SNX29, SNX3, SNX30, SNX31, SNX32, SNX4, SNX5, SNX6, SNX7, SNX8,
SOAT1, SOBP, SOCS1, SOCS2, SOCS4, SOCS5, SOCS6, SOCS7, SOD1, SOD2, SOHLH2, SORCS2, SORT1, SOS1, SOWAHA, SOWAHB, SOWAHC, SOX11, SOX12, SOX18, SOX2, SOX3, SOX4, SOX8, SP2,
SP3, SP4, SP9, SPACA1, SPAG9, SPARC, SPART, SPAST, SPATA1, SPATA13, SPATA2L, SPATA32, SPATA6, SPATS2L, SPCS1, SPDYA, SPECC1L, SPEN, SPESP1, SPG11, SPG21, SPG7, SPHK2, SPIC, SPINT2,
SPIRE1, SPIRE2, SPNS2, SPOCK1, SPOCK2, SPOP, SPOUT1, SPPL2A, SPPL2B, SPR, SPRED1, SPRED2, SPRING1, SPRTN, SPRY1, SPRY2, SPRY4, SPRYD3, SPRYD4, SPRYD7, SPSB1, SPSB2, SPSB4, SPTAN1, SPTBN4,
SPTLC1, SPTLC2, SQLE, SQSTM1, SRD5A1, SRD5A3, SREBF2, SRF, SRFBP1, SRGAP3, SRL, SRM, SRP72, SRP9, SRPK1, SRPRB, SRR, SRRD, SRRM2, SRSF1, SRSF10, SRSF12, SRSF3, SRSF4, SRSF5,
SRSF6, SRSF7, SRSF9, SRXN1, SS18, SS18L1, SS18L2, SSBP1, SSBP2, SSBP3, SSBP4, SSC5D, SSH1, SSH2, SSH3, SSNA1, SSPN, SSR1, SSTR5, SSU72, SSX2IP, ST13, ST3GAL1, ST3GAL4, ST3GAL5,
ST6GALNAC4, ST7L, STAB1, STAC3, STAG1, STAG3, STAMBPL1, STARD13, STARD3, STARD5, STAT1, STAT3, STAT5A, STAU1, STAU2, STC2, STEAP2, STIM1, STIM2, STK10, STK11, STK17B, STK24, STK25, STK3,
STK31, STK32C, STK36, STK38, STK38L, STK39, STK4, STKLD1, STMN1, STMN3, STMN4, STOML1, STOML2, STON2, STOX1, STPG2, STRAP, STRIP2, STRN3, STT3B, STUB1, STX11, STX12, STX16, STX18,
STX2, STX4, STX7, STX8, STXBP1, STXBP3, STXBP4, STXBP5, STXBP5L, STXBP6, STYX, SUCLA2, SUCLG1, SUCLG2, SUDS3, SUFU, SUGP2, SULF2, SULT2B1, SUMF1, SUMO3, SUN1, SUN2, SUN3, SUOX,
SUPT3H, SUPT4H1, SUPT5H, SURF4, SURF6, SUSD4, SUSD6, SUZ12, SVIL, SVOP, SYAP1, SYBU, SYCE3, SYCP1, SYCP2, SYCP3, SYDE2, SYK, SYN1, SYN2, SYNC, SYNCRIP, SYNE1, SYNE2, SYNE3,
SYNE4, SYNGR1, SYNGR3, SYNJ1, SYNJ2, SYNM, SYNPO, SYNPO2, SYNPO2L, SYNRG, SYPL1, SYPL2, SYS1, SYT1, SYT10, SYT12, SYT13, SYT14, SYT17, SYT3, SYT7, SYTL1, SYVN1, SZRD1, TAB1,
TAB2, TAC4, TACC1, TACC3, TACO1, TACR2, TACSTD2, TADA1, TADA2A, TADA2B, TADA3, TAF10, TAF11, TAF12, TAF15, TAF1D, TAF3, TAF4, TAF5, TAF5L, TAFA5, TALDO1, TAMM41, TANC1, TANC2,
TANGO2, TAOK3, TAP1, TAPBP, TAPT1, TARBP1, TARBP2, TARDBP, TARS3, TAS1R1, TASOR, TASP1, TATDN2, TATDN3, TAX1BP1, TAX1BP3, TBC1D1, TBC1D13, TBC1D2, TBC1D20, TBC1D24, TBC1D2B, TBC1D30, TBC1D32, TBC1D4,
TBC1D5, TBC1D7, TBC1D8, TBC1D9, TBC1D9B, TBCB, TBCC, TBCCD1, TBCEL, TBCK, TBK1, TBKBP1, TBL1X, TBL1XR1, TBL2, TBL3, TBP, TBPL1, TBX1, TBX15, TBX18, TBX19, TBXA2R, TCEA1, TCEANC2,
TCF12, TCF15, TCF20, TCF25, TCF4, TCF7L1, TCHP, TCN2, TCP1, TCP11, TCP11L1, TCTA, TCTN3, TDRD3, TDRD6, TDRD9, TDRKH, TEAD1, TEAD2, TEAD3, TEAD4, TECPR2, TEDC1, TEDC2, TEF,
TEKT4, TEKTIP1, TELO2, TENM4, TENT4A, TENT4B, TENT5A, TENT5B, TENT5C, TERF1, TERF2IP, TES, TESC, TESMIN, TET3, TEX2, TEX261, TEX264, TEX30, TFAM, TFAP2C, TFAP2E, TFAP4, TFB1M, TFB2M,
TFCP2L1, TFDP1, TFDP2, TFEB, TFG, TFIP11, TFRC, TGFA, TGFB3, TGFBI, TGFBR2, TGFBR3, TGFBR3L, TGIF1, TGIF2, THADA, THAP1, THAP11, THAP12, THAP4, THBD, THBS1, THBS4, THCYTX, THEM6,
THNSL1, THOC1, THOC5, THOC7, THOP1, THPO, THRA, THRSP, THSD7A, THUMPD1, THUMPD3, TIAL1, TIAM1, TIAM2, TIGAR, TIGD2, TIMCC, TIMM13, TIMM29, TIMM44, TIMM8B, TIMP4, TINF2, TIPARP, TIPIN,
TJAP1, TJP1, TKFC, TKT, TLCD1, TLCD3A, TLE1, TLE2, TLE4, TLE5, TLE6, TLK1, TLK2, TLL1, TLNRD1, TLX1, TLX2, TLX3, TM2D2, TM2D3, TM7SF2, TM7SF3, TM9SF1, TM9SF3, TMBIM4,
TMCC1, TMCC2, TMCC3, TMCO6, TMED4, TMED7, TMED9, TMEFF1, TMEFF2, TMEM102, TMEM106B, TMEM106C, TMEM109, TMEM11, TMEM116, TMEM117, TMEM119, TMEM120B, TMEM121B, TMEM123, TMEM126A, TMEM126B, TMEM127, TMEM129, TMEM131L,
TMEM132A, TMEM132B, TMEM135, TMEM140, TMEM141, TMEM147, TMEM151A, TMEM158, TMEM161A, TMEM165, TMEM168, TMEM170A, TMEM170B, TMEM175, TMEM179, TMEM179B, TMEM18, TMEM184B, TMEM184C, TMEM185A, TMEM185B, TMEM191C, TMEM198, TMEM198B, TMEM200A,
TMEM200B, TMEM201, TMEM210, TMEM214, TMEM221, TMEM229B, TMEM234, TMEM238, TMEM240, TMEM245, TMEM247, TMEM25, TMEM250, TMEM256, TMEM260, TMEM266, TMEM267, TMEM37, TMEM38A, TMEM38B, TMEM40, TMEM41A, TMEM42, TMEM43, TMEM59,
TMEM60, TMEM63B, TMEM64, TMEM65, TMEM70, TMEM80, TMEM86A, TMEM87B, TMEM9B, TMF1, TMIE, TMOD1, TMOD2, TMOD3, TMPO, TMPPE, TMPRSS12, TMSB10, TMTC4, TMUB1, TMX4, TNC, TNF, TNFAIP1, TNFAIP3,
TNFRSF10B, TNFRSF11A, TNFRSF11B, TNFRSF12A, TNFRSF13C, TNFRSF1A, TNFSF15, TNIP1, TNIP2, TNK2, TNKS2, TNNC1, TNNC2, TNNI1, TNNI2, TNNT1, TNNT2, TNNT3, TNPO1, TNRC6A, TNRC6B, TNS2, TNXB, TOB1, TOB2,
TOLLIP, TOM1L1, TOM1L2, TOMM20, TOMM34, TOMM40, TOMM5, TOMM6, TOMM70, TONSL, TOP1, TOP1MT, TOP2B, TOP3B, TOP6BL, TOPORS, TOR1AIP1, TOR1AIP2, TOR2A, TOR3A, TOR4A, TOX4, TP53BP2, TP53I11, TP53I13,
TP53INP1, TP53INP2, TPBG, TPBGL, TPCN1, TPD52, TPD52L1, TPD52L2, TPGS2, TPH2, TPK1, TPM1, TPM2, TPM4, TPMT, TPP2, TPPP, TPPP3, TPR, TPRA1, TPRG1L, TPST2, TPT1, TRA2A, TRA2B,
TRABD, TRADD, TRAF3, TRAF4, TRAF6, TRAFD1, TRAM1, TRAM2, TRANK1, TRAP1, TRAPPC1, TRAPPC10, TRAPPC13, TRAPPC14, TRAPPC2L, TRAPPC3, TRAPPC6A, TRAPPC8, TRDMT1, TRERF1, TRHDE, TRIAP1, TRIB1, TRIM13, TRIM14,
TRIM15, TRIM16, TRIM17, TRIM2, TRIM23, TRIM24, TRIM25, TRIM27, TRIM28, TRIM3, TRIM33, TRIM35, TRIM36, TRIM37, TRIM39, TRIM41, TRIM44, TRIM46, TRIM54, TRIM56, TRIM58, TRIM59, TRIM62, TRIM63, TRIM67,
TRIM71, TRIM72, TRIM8, TRIO, TRIP11, TRIP12, TRIQK, TRIT1, TRMO, TRMT1, TRMT10A, TRMT10C, TRMT112, TRMT2A, TRMT61B, TRMU, TRNAU1AP, TRPC2, TRPC4AP, TRPM4, TRPM7, TRPS1, TRPT1, TRPV3, TRUB1,
TSC1, TSC2, TSC22D1, TSC22D2, TSC22D4, TSEN15, TSEN2, TSFM, TSGA10, TSIX, TSKS, TSLIG3A, TSLIG3B, TSLIG3C, TSN, TSNAX, TSPAN12, TSPAN15, TSPAN17, TSPAN18, TSPAN2, TSPAN3, TSPAN32, TSPAN33, TSPAN4,
TSPO, TSPYL2, TSPYL4, TSPYL5, TSR1, TSSK6, TSTD2, TTC12, TTC13, TTC14, TTC16, TTC19, TTC21A, TTC21B, TTC28, TTC3, TTC34, TTC36, TTC39B, TTC39C, TTC4, TTC7A, TTC7B, TTC9, TTC9B,
TTC9C, TTF1, TTK, TTL, TTLL11, TTLL12, TTLL5, TTLL7, TTLL8, TTPAL, TTYH3, TUBA1A, TUBA1B, TUBA4A, TUBA8, TUBB2A, TUBB2B, TUBB3, TUBB4A, TUBB4B, TUBB6, TUBD1, TUBGCP2, TUBGCP6, TUG1,
TULP3, TULP4, TUSC1, TUSC2, TVP23B, TWF1, TWF2, TWIST1, TWIST2, TWSG1, TXLNB, TXN, TXN2, TXNDC11, TXNDC12, TXNDC15, TXNDC16, TXNDC9, TXNIP, TXNL1, TXNL4A, TXNRD1, TXNRD2, TYMP, TYSND1,
TYW5, U2AF1, U2SURP, UACA, UAP1, UAP1L1, UBA3, UBA52, UBA6, UBAC1, UBAC2, UBALD1, UBAP2, UBB, UBC, UBE2A, UBE2B, UBE2C, UBE2D1, UBE2D2, UBE2D3, UBE2E2, UBE2E3, UBE2G1, UBE2G2,
UBE2H, UBE2I, UBE2J1, UBE2J2, UBE2L3, UBE2N, UBE2Q1, UBE2QL1, UBE2R2, UBE2V1, UBE2Z, UBE3A, UBE3B, UBE3C, UBE3D, UBE4B, UBFD1, UBIAD1, UBL3, UBL5, UBLCP1, UBN1, UBOX5, UBP1, UBQLN1,
UBQLN4, UBR4, UBR5, UBR7, UBTD1, UBTD2, UBTF, UBXN1, UBXN11, UBXN2B, UBXN4, UCHL1, UCHL3, UCHL5, UCK2, UCKL1, UCN, UCP2, UCP3, UEVLD, UFL1, UGGT1, UGGT2, UGP2, UHMK1,
UHRF2, UIMC1, ULK2, ULK3, ULK4, UNC119, UNC119B, UNC13A, UNC13B, UNC45B, UNC50, UNC5B, UNC5C, UNC80, UNC93B1, UNG, UNKL, UPF1, UPF3A, UQCC2, UQCC4, UQCC6, UQCRFS1, URGCP, URI1,
UROD, UROS, USB1, USF2, USO1, USP1, USP10, USP12, USP13, USP14, USP15, USP2, USP20, USP21, USP24, USP25, USP27X, USP28, USP29, USP30, USP31, USP34, USP35, USP4, USP40,
USP43, USP47, USP48, USP53, USP7, USP8, USPL1, UTP11, UTP14A, UTP15, UTP18, UTP20, UTP23, UVRAG, UVSSA, VAC14, VAMP1, VAMP2, VAMP3, VAMP4, VANGL1, VANGL2, VAPA, VAPB, VARS1,
VASH1, VASH2, VASN, VASP, VAT1, VAV2, VAV3, VAX1, VBP1, VCAN, VCPIP1, VCPKMT, VDAC2, VDAC3, VEGFA, VEGFB, VEGFC, VEZF1, VGLL3, VHL, VIM, VIPAS39, VIPR1, VIPR2, VKORC1,
VKORC1L1, VMA21, VMAC, VOPP1, VPREB1, VPS13A, VPS13B, VPS13C, VPS16, VPS18, VPS26A, VPS26B, VPS26C, VPS29, VPS33A, VPS33B, VPS36, VPS37A, VPS37B, VPS37C, VPS4A, VPS51, VPS54, VPS8, VPS9D1,
VSIG10, VSIR, VTI1B, VTN, VWA1, VWA2, VWA8, VWC2, VWC2L, WAC, WAPL, WARS1, WARS2, WASF1, WASF2, WASHC1, WASHC4, WASL, WBP1, WBP4, WDFY1, WDFY3, WDHD1, WDR1, WDR18,
WDR25, WDR26, WDR27, WDR33, WDR36, WDR37, WDR4, WDR41, WDR43, WDR47, WDR55, WDR59, WDR6, WDR70, WDR76, WDR81, WDR89, WDR90, WDSUB1, WDTC1, WEE1, WFDC1, WFS1, WHRN, WIPF1,
WIPI2, WNK1, WNT1, WNT10A, WNT10B, WNT16, WNT3A, WNT4, WNT7B, WNT9A, WNT9B, WRN, WTAP, WTIP, WWC2, WWOX, WWP1, WWP2, WWTR1, XBP1, XIRP1, XK, XKR6, XKR8, XPA,
XPC, XPNPEP1, XPNPEP3, XPO4, XPO6, XPO7, XPOT, XPR1, XRCC1, XRCC3, XRCC6, XRN1, XRN2, XTBD1, XXYLT1, XYLT2, YAE1, YAF2, YAP1, YARS2, YBEY, YBX3, YDJC, YEATS2, YEATS4,
YES1, YIF1B, YIPF2, YME1L1, YOD1, YPEL2, YPEL3, YPEL5, YRDC, YTHDC2, YTHDF1, YTHDF3, YWHAB, YWHAG, YWHAH, YWHAQ, YWHAZ, YY1, ZBED4, ZBTB1, ZBTB10, ZBTB11, ZBTB12, ZBTB14, ZBTB2,
ZBTB21, ZBTB22, ZBTB25, ZBTB34, ZBTB38, ZBTB39, ZBTB4, ZBTB40, ZBTB41, ZBTB42, ZBTB43, ZBTB44, ZBTB45, ZBTB46, ZBTB48, ZBTB5, ZBTB7A, ZBTB7B, ZBTB7C, ZBTB9, ZC3H12A, ZC3H12B, ZC3H14, ZC3H15, ZC3H18,
ZC3H3, ZC3H4, ZC3H6, ZC3H7A, ZC3HAV1, ZC3HAV1L, ZCCHC14, ZCCHC17, ZCCHC4, ZCCHC7, ZCCHC8, ZCCHC9, ZDHHC1, ZDHHC14, ZDHHC15, ZDHHC16, ZDHHC21, ZDHHC24, ZDHHC3, ZDHHC8, ZDHHC9, ZEB1, ZFAND3, ZFAND5, ZFAT,
ZFHX2, ZFHX3, ZFP2, ZFP28, ZFP3, ZFP30, ZFP36, ZFP36L2, ZFP41, ZFP62, ZFP69, ZFP82, ZFP90, ZFP91, ZFPL1, ZFPM1, ZFPM2, ZFR2, ZFTA, ZFYVE1, ZFYVE16, ZFYVE19, ZFYVE21, ZFYVE27, ZFYVE28,
ZHX1, ZHX2, ZHX3, ZIC1, ZIC2, ZKSCAN8, ZMAT1, ZMAT3, ZMIZ1, ZMIZ2, ZMYM2, ZMYM4, ZMYM5, ZMYND10, ZMYND11, ZMYND19, ZNF106, ZNF12, ZNF148, ZNF169, ZNF174, ZNF18, ZNF180, ZNF219, ZNF24,
ZNF251, ZNF267, ZNF276, ZNF277, ZNF280B, ZNF280D, ZNF282, ZNF292, ZNF296, ZNF316, ZNF319, ZNF32, ZNF326, ZNF335, ZNF341, ZNF354B, ZNF358, ZNF365, ZNF367, ZNF382, ZNF384, ZNF385B, ZNF395, ZNF397, ZNF398,
ZNF407, ZNF423, ZNF438, ZNF446, ZNF451, ZNF48, ZNF496, ZNF507, ZNF511, ZNF512B, ZNF513, ZNF516, ZNF518A, ZNF519, ZNF524, ZNF526, ZNF574, ZNF580, ZNF592, ZNF593, ZNF598, ZNF605, ZNF613, ZNF622, ZNF623,
ZNF639, ZNF641, ZNF644, ZNF646, ZNF653, ZNF655, ZNF664, ZNF667, ZNF668, ZNF669, ZNF688, ZNF691, ZNF697, ZNF703, ZNF704, ZNF706, ZNF707, ZNF710, ZNF717, ZNF746, ZNF76, ZNF761, ZNF768, ZNF770, ZNF771,
ZNF777, ZNF780A, ZNF786, ZNF787, ZNF800, ZNF827, ZNF839, ZNF91, ZNFX1, ZNG1A, ZNHIT2, ZNHIT3, ZNHIT6, ZNRD2, ZNRF2, ZPBP2, ZRANB2, ZRANB3, ZSWIM6, ZSWIM7, ZSWIM8, ZXDC, ZYG11B, ZYX, ZZZ3
